# 3-methylglutaconic aciduria type 9

Organism: Homo sapiens
Source: Alliance of Genome Resources disease annotations
Evidence codes: IAGP association of genotype and phenotype

A 3-methylglutaconic aciduria that has material basis in homozygous mutation in the TIMM50 gene on chromosome 19q13.2.

Associated genes (1):
- TIMM50 (translocase of inner mitochondrial membrane 50): implicated, IAGP

Identifier: DOID:0070002
Synonyms: 3-methylglutaconic aciduria type IX; 3-methylglutaconic aciduria type IX, MGCA9; 3-methylglutaconic acuduria type IX, MGCA9; MGCA9; TIMM50-RELATED CONDITION
Parent terms: is a autosomal recessive disease; is a 3-methylglutaconic aciduria
